Organism: Rattus norvegicus
Source: Alliance of Genome Resources disease annotations
Evidence codes: IEA electronic annotation

Associated genes (45):
- Atp5f1b (ATP synthase F1 subunit beta): implicated via orthology, IEA based on ATP5F1B (Hsa)
- Cbr4 (carbonyl reductase 4): implicated via orthology, IEA based on OAR1 (Sce)
- Cpt2 (carnitine palmitoyltransferase 2): implicated via orthology, IEA based on CPT2 (Hsa)
- Dars2 (aspartyl-tRNA synthetase 2 (mitochondrial)): implicated via orthology, IEA based on DARS2 (Hsa)
- Dguok (deoxyguanosine kinase): implicated via orthology, IEA based on DGUOK (Hsa)
- Gtpbp3 (GTP binding protein 3): implicated via orthology, IEA based on gtpbp3 (Dre)
- Hadhb (hydroxyacyl-CoA dehydrogenase trifunctional multienzyme complex subunit beta): implicated via orthology, IEA based on HADHB (Hsa)
- Iars2 (isoleucyl-tRNA synthetase 2, mitochondrial): implicated via orthology, IEA based on ISM1 (Sce)
- Lars2 (leucyl-tRNA synthetase 2, mitochondrial): implicated via orthology, IEA based on NAM2 (Sce)
- Letm1 (leucine zipper and EF-hand containing transmembrane protein 1): implicated via orthology, IEA based on MDM38 (Sce)
- Mars2 (methionyl-tRNA synthetase 2, mitochondrial): implicated via orthology, IEA based on MetRS-m (Dme)
- Mccc2 (methylcrotonyl-CoA carboxylase subunit 2): implicated via orthology, IEA based on MCCC2 (Hsa)
- Mpc1 (mitochondrial pyruvate carrier 1): implicated via orthology, IEA based on MPC1 (Sce)
- Mpc1l (mitochondrial pyruvate carrier 1-like): implicated via orthology, IEA based on MPC1 (Sce)
- Mpc1l-ps3 (mitochondrial pyruvate carrier 1-like, pseudogene 3): implicated via orthology, IEA based on MPC1 (Sce)
- Mpv17 (mitochondrial inner membrane protein MPV17): implicated via orthology, IEA based on SYM1 (Sce)
- Mpv17l (MPV17 mitochondrial inner membrane protein like): implicated via orthology, IEA based on SYM1 (Sce)
- Mpv17l2 (MPV17 mitochondrial inner membrane protein like 2): implicated via orthology, IEA based on SYM1 (Sce)
- Mrps12 (mitochondrial ribosomal protein S12): implicated via orthology, IEA based on tko (Dme)
- mt-Atp6 (ATP synthase 6, mitochondrial): implicated via orthology, IEA based on mt:ATPase6 (Dme)
- mt-Co1 (cytochrome c oxidase I, mitochondrial): implicated via orthology, IEA based on mt:CoI (Dme)
- mt-Nd2 (NADH dehydrogenase 2, mitochondrial): implicated via orthology, IEA based on mt:ND2 (Dme)
- Ndufaf1 (NADH:ubiquinone oxidoreductase complex assembly factor 1): implicated via orthology, IEA based on NdufAF1 (Dme)
- Ndufs1 (NADH:ubiquinone oxidoreductase core subunit S1): implicated via orthology, IEA based on ND-75 (Dme), nuo-5 (Cel)
- Ndufs4 (NADH:ubiquinone oxidoreductase subunit S4): implicated via orthology, IEA based on lpd-5 (Cel)
- Ndufs8 (NADH:ubiquinone oxidoreductase core subunit S8): implicated via orthology, IEA based on ndus-8 (Cel)
- Ndufv1 (NADH:ubiquinone oxidoreductase core subunit V1): implicated via orthology, IEA based on nuo-1 (Cel)
- Ndufv2 (NADH:ubiquinone oxidoreductase core subunit V2): implicated via orthology, IEA based on nduv-2 (Cel)
- Polg (DNA polymerase gamma, catalytic subunit): implicated via orthology, IEA based on PolG1 (Dme)
- Sco1 (synthesis of cytochrome C oxidase 1): implicated via orthology, IEA based on sco-1 (Cel)
- Slc25a1 (solute carrier family 25 member 1): implicated via orthology, IEA based on sea (Dme)
- Slc25a3 (solute carrier family 25 member 3): implicated via orthology, IEA based on PIC2 (Sce), SLC25A3 (Hsa)
- Slc25a31 (solute carrier family 25 member 31): implicated via orthology, IEA based on ant-1.1 (Cel)
- Slc25a4 (solute carrier family 25 member 4): implicated via orthology, IEA based on ant-1.1 (Cel), sesB (Dme)
- Slc25a5 (solute carrier family 25 member 5): implicated via orthology, IEA based on ant-1.1 (Cel), sesB (Dme)
- Slc25a5-ps11 (solute carrier family 25 member 5, pseudogene 11): implicated via orthology, IEA based on ant-1.1 (Cel), sesB (Dme)
- Slc25a5-ps9 (solute carrier family 25 member 5, pseudogene 9): implicated via orthology, IEA based on ant-1.1 (Cel), sesB (Dme)
- Tamm41 (TAM41 mitochondrial translocator assembly and maintenance homolog): implicated via orthology, IEA based on TAM41 (Sce)
- Tomm70 (translocase of outer mitochondrial membrane 70): implicated via orthology, IEA based on TOMM70 (Hsa), Tom70 (Dme)
- Tymp (thymidine phosphorylase): implicated via orthology, IEA based on sco-1 (Cel)
- Uqcrfs1 (ubiquinol-cytochrome c reductase, Rieske iron-sulfur polypeptide 1): implicated via orthology, IEA based on Uqcrfs1 (Mmu)
- Vars1 (valyl-tRNA synthetase 1): implicated via orthology, IEA based on VAS1 (Sce)
- Vars2 (valyl-tRNA synthetase 2, mitochondrial): implicated via orthology, IEA based on VAS1 (Sce)
- Wars2 (tryptophanyl tRNA synthetase 2 (mitochondrial)): implicated via orthology, IEA based on MSW1 (Sce)
- Yme1l1 (YME1-like 1 ATPase): implicated via orthology, IEA based on YME1 (Sce)

Further genes annotated to more specific terms (286):
Aars2, Acad9, Acadl, Acadvl, Adck2, Agk, Agtr1a, Agtr1b, Aifm1, Apoa4, Aqp4, Atp5f1a, Atp5f1d, Atp5f1e, Atp5mc1, Atp5mc1l2, Atp5mc2, Atp5mc2l1, Atp5mc2l2, Atp5mc3, Atp5mk, Atp5mk-ps2, Atp5po, Atp7a, Atpaf2,
Bcs1l, Bola3, C1qbp, C9h2orf69, Cad, Camkmt, Cars2, Cep89, Chchd10, Chchd2l3, Chchd4, Chchd4-ps1, Chchd4l1, Ciao1, Cisd2, Coa3, Coa5, Coa6, Coa8, Col15a1, Col18a1, Coq2, Coq4, Coq5, Coq6,
Coq7, Coq8a, Coq8b, Coq9, Cox10, Cox11, Cox14, Cox15, Cox16, Cox18, Cox20, Cox4i1, Cox4i2, Cox5a, Cox5b, Cox6a1, Cox6a2, Cox6b1, Cox6b2, Cox6c, Cox6c-ps1, Cox7a1, Cox7a2l, Cox8a, Coxfa4,
Cps1, Crls1, Cyc1, Dlat, Dlat-ps1, Dna2, Dnm1l, Ears2, Echs1, Elac2, Ephx1, Etfa, Etfb, Etfdh, Ethe1, Eya1, Fars2, Fastkd2, Fbxl4, Fdx2, Fdxr, Foxred1, Fxn, Gatb, Gatc,
Gcsh, Gcshl1, Gfm1, Gfm2, Guk1, Hmgcs2, Hspd1, Hspd1l1, Iba57, Isca1, Isca2, Isca2-ps1, Iscu, Lias, Lig3, Lipt1, Lipt2, LOC100361008, LOC100361879, LOC120093241, LOC120094797, LOC120096563, LOC120098318, LOC120099907, LOC120103152,
Lrpprc, Lyrm4, Lyrm7, Mecr, Mff, Mgme1, Micos13, Mief2, Mipep, Mrm2, Mrpl12, Mrpl3, Mrpl39, Mrpl44, Mrpl49, Mrps14, Mrps16, Mrps2, Mrps22, Mrps23, Mrps25, Mrps28, Mrps34, Mrps7, Msto1,
mt-Co3, mt-Nd1, mt-Nd3, mt-Nd4, mt-Nd4l, mt-Nd5, mt-Nd6, Mtfmt, Mto1, Mtrfr, Mul1, Nars2, Ndufa1, Ndufa10, Ndufa10l1, Ndufa11, Ndufa12, Ndufa13, Ndufa13-ps1, Ndufa2, Ndufa2-ps1, Ndufa6, Ndufa8, Ndufa9, Ndufaf2,
Ndufaf3, Ndufaf4, Ndufaf5, Ndufaf6, Ndufaf8, Ndufb10, Ndufb11, Ndufb11b, Ndufb2, Ndufb3, Ndufb3l1, Ndufb3l3, Ndufb7, Ndufb8, Ndufb9, Ndufc2, Ndufs2, Ndufs3, Ndufs6, Ndufs6-ps1, Ndufs7, Nfs1, Nfu1, Nsun3, Nubpl,
Opa1, Parl, Pc, Pck2, Pdha1, Pdha1l1, Pdha2, Pdhb, Pdhx, Pdp1, Pdss1, Pdss2, Pet100, Pet117, Pmpcb, Pnpt1, Polg2, Polrmt, Prickle3, Prkn, Prorp, Ptcd3, Ptpmt1, Pus1, Qrsl1,
Rdh12, Rmnd1, Rnaseh1, Rpgrip1, Rrm1, Rrm2b, Sardh, Sdha, Sdhaf1, Sdhaf3, Sdhb, Sdhc, Sdhd, Serac1, Sfxn4, Shmt2, Slc25a10, Slc25a12, Slc25a21, Slc25a26, Slc25a32, Sod2, Sucla2, Suclg1, Surf1,
Taco1, Tars2, Tefm, Tfam, Timm13, Timm22, Timm8a1, Timm8a1-ps1, Timm8a2, Timm8b, Timmdc1, Tk2, Tmem126b, Tmem70, Top3a, Tp53, Trit1, Trmt10c, Trmt5, Trmu, Tsfm, Ttc19, Tufm, Twnk, Txn2,
Uqcc1-ps1, Uqcc2, Uqcc3, Uqcrb, Uqcrbl2, Uqcrc1, Uqcrc2, Uqcrh, Uqcrq, Wfs1, Yars2

Disease: mitochondrial metabolism disease
An inherited metabolic disorder that involves mitochondrial metabolism dysfunction.
Identifier: DOID:700
Synonyms: Mitochondrial Disease; mitochondrial diseases; Mitochondrial Disorder; Mitochondrial Disorders; Mitochondrial Electron Transport Chain Deficiencies; Mitochondrial Respiratory Chain Deficiencies
Parent terms: is a inherited metabolic disorder
Child terms with annotated genes: Bjornstad syndrome (1); coenzyme Q10 deficiency disease (10); deafness-dystonia-optic neuronopathy syndrome (5); combined oxidative phosphorylation deficiency (61); multiple acyl-CoA dehydrogenase deficiency (4); mitochondrial complex I deficiency (56); mitochondrial complex II deficiency (5); ethylmalonic encephalopathy (1); hypomyelinating leukodystrophy 4 (2); hypotonia-cystinuria syndrome (1); mitochondrial DNA depletion syndrome (29); multiple mitochondrial dysfunctions syndrome (13); neurodevelopmental disorder with cardiomyopathy, spasticity, and brain abnormalities (1); neonatal severe encephalopathy with lactic acidosis and brain abnormalities (1); neurodevelopmental disorder with ataxia and brain abnormalities (1); mitochondrial Parkinson's disease (2); very long chain acyl-CoA dehydrogenase deficiency (2); developmental and epileptic encephalopathy 39 (1); mitochondrial pyruvate carrier deficiency (3); HMG-CoA synthase 2 deficiency (1); Wolfram syndrome 2 (1); mitochondrial complex III deficiency (15); mitochondrial complex V (ATP synthase) deficiency (15); sensory ataxic neuropathy, dysarthria, and ophthalmoparesis (1); optic atrophy 1 (2); GRACILE syndrome (1); sarcosinemia (1); Friedreich ataxia (4); pyruvate decarboxylase deficiency (11); pyruvate carboxylase deficiency disease (1); cytochrome-c oxidase deficiency disease (53); Leber hereditary optic neuropathy (17); Mitochondrial Cytopathy (61); Succinate-Coa Ligase Deficiency (1); Encephalopathy due to Defective Mitochondrial and Peroxisomal Fission (2); carbamoyl phosphate synthetase I deficiency disease (2)
